GO term: alpha-tubulin binding
Species: Danio rerio
Database: Gene Ontology annotations
Description: Binding to the microtubule constituent protein alpha-tubulin.
Identifier: GO:0043014
Synonyms: alpha tubulin binding
Parent terms: is a tubulin binding
Aspect: molecular function
Evidence codes: IBA biological aspect of ancestor; IEA electronic annotation; ISS sequence or structural similarity

Genes annotated directly (6):
- tbcelb (tubulin folding cofactor E-like b): enables, IBA
- washc1 (WASH complex subunit 1): enables, IEA; ISS
- dnal1 (dynein, axonemal, light chain 1): enables, IBA
- trappc14 (trafficking protein particle complex subunit 14): enables, IEA; ISS; IBA
- tbce (tubulin folding cofactor E): enables, IBA
- spast (spastin): enables, ISS
